Severe acute respiratory syndrome coronavirus 2: curated Gene Ontology annotations (part 2 of 2)
Source: UniProt-GOA
Evidence codes: EXP inferred from experiment; IC inferred by curator; IDA direct assay; IMP mutant phenotype; IPI physical interaction; ISS sequence or structural similarity; NAS non-traceable author statement; TAS traceable author statement

helicase activity (molecular function, GO:0004386)
- rep: enables, ISS

host cell surface receptor binding (molecular function, GO:0046789)
- S: enables, IDA (occurs in host cell surface; has input UniProtKB:Q9BYF1) PMID:32142651; enables, IDA PMID:32132184
- SARS-CoV-2 cleaved Spike protein complex: enables, IPI PMID:32225176
- SARS-CoV-2 uncleaved Spike protein complex: enables, IPI PMID:32225176

identical protein binding (molecular function, GO:0042802)
- S: enables, IPI with UniProtKB:P0DTC2 PMID:32075877; enables, IPI with UniProtKB:P0DTC2 PMID:32155444; enables, IPI with UniProtKB:P0DTC2 PMID:32231345
- 8: enables, IPI with UniProtKB:P0DTC8 PMID:33361333; enables, IPI with UniProtKB:P0DTC8 PMID:34294141; enables, IPI with UniProtKB:P0DTC8-PRO_0000449655 PMID:34975921
- M: enables, IPI with UniProtKB:P0DTC5 PMID:34671206; enables, IPI with UniProtKB:P0DTC5 PMID:35100873; enables, IPI with UniProtKB:P0DTC5 PMID:37398436
- E: enables, IPI with UniProtKB:P0DTC4 PMID:32838362; enables, IPI with UniProtKB:P0DTC4 PMID:33177698; enables, IPI with UniProtKB:P0DTC4 PMID:35100873
- N: enables, IPI with UniProtKB:P0DTC9 (occurs in cytoplasm) PMID:32416961; enables, IPI with UniProtKB:P0DTC9 (occurs in cytoplasm) PMID:32654247; enables, IPI with UniProtKB:P0DTC9 (occurs in cytoplasm) PMID:32838362
- rep: enables, IPI with UniProtKB:P0DTD1-PRO_0000449632 PMID:32304108; enables, IPI with UniProtKB:P0DTD1-PRO_0000449632 PMID:34294141; enables, IPI with UniProtKB:P0DTD1-PRO_0000449628 PMID:33036230
- 9b: enables, IPI with UniProtKB:P0DTD2 PMID:32838362; enables, IPI with UniProtKB:P0DTD2 PMID:33990585; enables, IPI with UniProtKB:P0DTD2 PMID:34502139
- 7b (ORF7b protein): enables, IPI with UniProtKB:P0DTD8 PMID:34671206; enables, IPI with UniProtKB:P0DTD8 PMID:37398436
- 3a: enables, IPI with UniProtKB:P0DTC3 PMID:32587976; enables, IPI with UniProtKB:P0DTC3 PMID:34158638; enables, IPI with UniProtKB:P0DTC3 PMID:37398436

lipid binding (molecular function, GO:0008289)
- rep: enables, IDA (has input ChEBI:8984) PMID:34648928; enables, EXP (has input ChEBI:8984; has input ChEBI:60568) PMID:34648928; enables, ISS (directly positively regulates RNA-directed RNA polymerase activity) PMID:28738245
- P0DTC1: enables, EXP (has input ChEBI:8984) PMID:34119626

mRNA 5'-cap (guanine-N7-)-methyltransferase activity (molecular function, GO:0004482)
- rep: enables, TAS; enables, IDA PMID:32567979

mRNA cap binding (molecular function, GO:0098808)
- SARS-CoV-2 Cap(0)-replication and transcription complex: enables, NAS PMID:34143953
- SARS-CoV-2 dimeric Cap(0)-replication and transcription complex: enables, NAS PMID:34143953

mRNA guanylyltransferase activity (molecular function, GO:0004484)
- rep: enables, TAS

methyltransferase cap1 activity (molecular function, GO:0004483)
- rep: enables, ISS; enables, TAS; enables, IDA (part of symbiont-mediated evasion of mRNA degradation by host via mRNA cap methylation) PMID:33072893

molecular adaptor activity (molecular function, GO:0060090)
- rep: enables, IDA (part of symbiont-mediated suppression of host translation initiation; part of symbiont-mediated suppression of host innate immune response; has input UniProtKB:O60573; has input UniProtKB:Q6Y7W6; directly positively regulates RNA 7-methylguanosine cap binding) PMID:35878012

molecular condensate scaffold activity (molecular function, GO:0140693)
- N: enables, IDA PMID:33200826; enables, IDA PMID:33247108; enables, IDA PMID:34095780

molecular function activator activity (molecular function, GO:0140677)
- 3a: enables, IMP PMID:31034780

outward rectifier potassium channel activity (molecular function, GO:0015271)
- SARS-CoV-2 3a complex: enables, IDA PMID:32587976

poly(U) RNA binding (molecular function, GO:0008266)
- N: enables, IMP (has input ChEBI:8758) PMID:38153183; enables, IPI with ChEBI:8758 PMID:38153183

protein binding (molecular function, GO:0005515)
- S: enables, IPI with UniProtKB:Q8TF66 PMID:36228039; enables, IPI with UniProtKB:Q8TF66 PMID:36757924; enables, IPI with UniProtKB:Q9BYF1 PMID:36735681
- rep: enables, IPI with UniProtKB:P0DTD1-PRO_0000449621 PMID:34270554; enables, IPI with UniProtKB:P0DTD1-PRO_0000449623 PMID:34437808; enables, IPI with UniProtKB:P52306 PMID:32353859
- 8: enables, IPI with UniProtKB:Q96F46 PMID:33060197; enables, IPI with UniProtKB:Q96F46 PMID:33723527; enables, IPI with UniProtKB:Q60943 PMID:33723527
- P0DTF1 (Putative ORF3b protein): enables, IPI with UniProtKB:P52954 PMID:36217029; enables, IPI with UniProtKB:Q9GZY8 PMID:36217029
- M: enables, IPI with UniProtKB:Q9UHD2 PMID:34084167; enables, IPI with UniProtKB:P0DTD8 PMID:34671206; enables, IPI with UniProtKB:P0DTC4 PMID:34804054
- E: enables, IPI with UniProtKB:Q86VM9 PMID:32353859; enables, IPI with UniProtKB:Q8N3R9 PMID:32822073; enables, IPI with UniProtKB:P0DTC9 PMID:32838362
- N: enables, IPI with UniProtKB:Q96P20 PMID:34341353; enables, IPI with UniProtKB:P26022 PMID:35102342; enables, IPI with UniProtKB:Q96I13, UniProtKB:Q96P20 PMID:39225180
- 7a (ORF7a protein): enables, IPI with UniProtKB:P0DTD1-PRO_0000449625 PMID:32838362; enables, IPI with UniProtKB:P0DTD8 PMID:34671206; enables, IPI with UniProtKB:P0DTD1-PRO_0000449625 PMID:36217029
- ORF10 (Putative ORF10 protein): enables, IPI with UniProtKB:Q15369 PMID:32353859; enables, IPI with UniProtKB:Q15369 PMID:33060197; enables, IPI with UniProtKB:Q15369 PMID:33827988
- 9c (Putative ORF9c protein): enables, IPI with UniProtKB:Q86VR2 PMID:32353859; enables, IPI with UniProtKB:Q9H3K2 PMID:32353859; enables, IPI with UniProtKB:Q86VR2 PMID:33060197
- 6: enables, IPI with UniProtKB:P52948 (occurs in cytoplasm; occurs in nuclear periphery) PMID:32353859; enables, IPI with UniProtKB:P78406 PMID:32353859; enables, IPI with UniProtKB:P78406 PMID:32838362
- P0DTC1: enables, IPI with UniProtKB:O75347 PMID:32353859; enables, IPI with UniProtKB:O75347 PMID:33060197
- 9b: enables, IPI with UniProtKB:Q9Y6K9 PMID:33567255; enables, IPI with UniProtKB:O94826 PMID:33060197; enables, IPI with UniProtKB:O94826 (occurs in mitochondrial outer membrane) PMID:32353859
- 7b: enables, IPI with UniProtKB:P46977 PMID:33845483; enables, IPI with UniProtKB:P60468 PMID:33845483; enables, IPI with UniProtKB:Q7Z434 PMID:33845483
- 3a: enables, IPI with UniProtKB:Q96JC1 PMID:33422265; enables, IPI with UniProtKB:P09601 PMID:32353859; enables, IPI with UniProtKB:Q96JC1 PMID:32353859

protein dimerization activity (molecular function, GO:0046983)
- rep: enables, ISS
- P0DTC1: enables, ISS

protein guanylyltransferase activity (molecular function, GO:0044600)
- rep: enables, TAS

protein homodimerization activity (molecular function, GO:0042803)
- P0DTC1: enables, IDA PMID:32198291
- N: enables, EXP PMID:34095780
- rep: enables, IDA PMID:32198291

protein sequestering activity (molecular function, GO:0140311)
- rep: enables, IDA (occurs in cytoplasm; has input UniProtKB:Q9UHD2; directly negatively regulates protein serine/threonine kinase activity) PMID:32979938; enables, IDA (part of symbiont-mediated suppression of host cytoplasmic pattern recognition receptor signaling pathway via inhibition of IRF3 activity; occurs in cytoplasm; has input UniProtKB:Q14653; directly negatively regulates DNA-binding transcription factor activity) PMID:33637958; enables, IDA (part of symbiont-mediated suppression of host mRNA export from nucleus; occurs in nucleus; has input UniProtKB:Q9UBU9) PMID:33547084
- M: enables, IDA (part of symbiont-mediated suppression of host cytoplasmic pattern recognition receptor signaling pathway via inhibition of MAVS activity; has input UniProtKB:Q7Z434; directly negatively regulates signaling adaptor activity) PMID:33110251
- N: enables, IDA (occurs in cytoplasm; has input UniProtKB:Q14258; directly negatively regulates ubiquitin protein ligase activity) PMID:33801464
- 6: enables, IDA (part of symbiont-mediated suppression of host cytoplasmic pattern recognition receptor signaling pathway via inhibition of IRF3 activity; occurs in nuclear membrane; has input UniProtKB:P52292) PMID:32979938
- 9b: enables, IDA (part of symbiont-mediated suppression of host cytoplasmic pattern recognition receptor signaling pathway via inhibition of MAVS activity; occurs in mitochondrial membrane; has input UniProtKB:O94826; directly negatively regulates protein-macromolecule adaptor activity) PMID:32728199
- 3a: enables, IDA (occurs in late endosome; has input UniProtKB:Q96JC1; directly negatively regulates molecular adaptor activity) PMID:33422265

receptor ligand activity (molecular function, GO:0048018)
- S: enables, IDA (part of entry receptor-mediated virion attachment to host cell; directly positively regulates virus receptor activity) PMID:32132184

single-stranded RNA binding (molecular function, GO:0003727)
- rep: enables, ISS
- P0DTC1: enables, ISS

structural constituent of virion (molecular function, GO:0039660)
- S: enables, IDA (part of virion attachment to host cell; occurs in host extracellular region) PMID:34599882

translation repressor activity (molecular function, GO:0030371)
- rep: enables, IDA (has input ribosomal RNA) PMID:32908316

voltage-gated calcium channel activity (molecular function, GO:0005245)
- SARS-CoV-2 3a complex: enables, IDA PMID:32587976

MHC class I protein complex (cellular component, GO:0042612)
- N: is active in, EXP PMID:33521593

cytoplasm (cellular component, GO:0005737)
- rep: is active in, IDA PMID:32979938; is active in, IDA PMID:33637958; is active in, IDA PMID:32726803
- N: is active in, IDA PMID:33801464

cytoplasmic side of plasma membrane (cellular component, GO:0009898)
- 3a: is active in, IDA PMID:32587976

cytoplasmic viral factory (cellular component, GO:0039714)
- P0DTC1: located in, ISS
- rep: located in, ISS

double membrane vesicle viral factory (cellular component, GO:0039718)
- rep: is active in, IDA PMID:33816489; is active in, ISS PMID:17210170

double membrane vesicle viral factory outer membrane (cellular component, GO:0062243)
- rep: located in, TAS
- P0DTC1: located in, TAS

endopeptidase complex (cellular component, GO:1905369)
- rep: part of, IPI PMID:32198291

endoplasmic reticulum (cellular component, GO:0005783)
- 8: located in, IDA PMID:34021074
- SARS-CoV-2 ORF8 complex: located in, IDA PMID:34021074

endoribonuclease complex (cellular component, GO:1902555)
- rep: part of, IPI PMID:32304108

endosome (cellular component, GO:0005768)
- S: is active in, IDA PMID:32194981

exoribonuclease complex (cellular component, GO:1905354)
- rep: part of, IPI PMID:33821277

extracellular region (cellular component, GO:0005576)
- 8: is active in, IDA PMID:33723527; located in, EXP PMID:35157849; located in, EXP PMID:35343786
- N: located in, EXP PMID:35921414
- 3a: located in, ISS

host cell Golgi apparatus (cellular component, GO:0044177)
- rep: located in, EXP PMID:33060197
- N: located in, ISS
- P0DTC1: located in, EXP PMID:33060197

host cell Golgi membrane (cellular component, GO:0044178)
- M: located in, EXP PMID:33060197
- 7a: located in, EXP PMID:36574644
- 6: located in, EXP PMID:35187564; located in, EXP PMID:33060197
- 7b: located in, EXP PMID:33060197

host cell cytoplasm (cellular component, GO:0030430)
- rep: located in, EXP PMID:39223933; located in, EXP PMID:33080218; located in, EXP PMID:35878012
- N: located in, EXP PMID:33060197; located in, EXP PMID:34341353
- P0DTC1: located in, EXP PMID:39223933; located in, EXP PMID:33080218; located in, EXP PMID:33060197
- 9b: located in, EXP PMID:34502139; located in, EXP PMID:33060197; located in, EXP PMID:32728199
- 3a: located in, EXP PMID:33060197; located in, ISS

host cell endoplasmic reticulum (cellular component, GO:0044165)
- rep: located in, EXP PMID:33060197
- P0DTC1: located in, EXP PMID:33060197
- 3a: located in, IDA PMID:35239449

host cell endoplasmic reticulum membrane (cellular component, GO:0044167)
- 7a: located in, EXP PMID:36574644
- 6: located in, EXP PMID:33060197; located in, EXP PMID:35187564
- 3a: located in, EXP PMID:35239449

host cell endoplasmic reticulum-Golgi intermediate compartment (cellular component, GO:0044172)
- rep: located in, ISS
- N: located in, ISS

host cell endoplasmic reticulum-Golgi intermediate compartment membrane (cellular component, GO:0044173)
- S: located in, EXP PMID:34504087
- 7a: located in, EXP PMID:36574644

host cell endosome (cellular component, GO:0044174)
- rep: located in, EXP PMID:33060197
- P0DTC1: located in, EXP PMID:33060197
- 3a: located in, EXP PMID:33060197; located in, EXP PMID:33422265

host cell endosome membrane (cellular component, GO:0044175)
- 7b: located in, EXP PMID:33060197

host cell lysosome (cellular component, GO:0044187)
- 3a: located in, EXP PMID:33422265

host cell membrane (cellular component, GO:0033644)
- M: located in, EXP PMID:33060197
- rep: located in, NAS PMID:23943763
- SARS-CoV-2 NSP3-NSP4-NSP6 complex: located in, NAS PMID:23943763

host cell mitochondrion (cellular component, GO:0033650)
- 9b: located in, EXP PMID:33060197; located in, EXP PMID:32728199

host cell nucleus (cellular component, GO:0042025)
- rep: located in, EXP PMID:39223933
- P0DTC1: located in, EXP PMID:39223933

host cell perinuclear region of cytoplasm (cellular component, GO:0044220)
- N: located in, ISS

host cell plasma membrane (cellular component, GO:0020002)
- S: located in, EXP PMID:34504087
- 3a: located in, EXP PMID:33060197; located in, ISS; located in, EXP PMID:34158638

host cell surface (cellular component, GO:0044228)
- S: is active in, IDA PMID:32142651

host extracellular region (cellular component, GO:0043655)
- S: is active in, IC PMID:34599882
- N: located in, EXP PMID:35921414

late endosome (cellular component, GO:0005770)
- 3a: is active in, IDA PMID:33422265

lysosome (cellular component, GO:0005764)
- 8: located in, IDA PMID:34021074
- SARS-CoV-2 ORF8 complex: located in, IDA PMID:34021074

mRNA capping enzyme complex (cellular component, GO:0031533)
- rep: part of, IPI PMID:34143953; part of, IPI PMID:32994211

membrane (cellular component, GO:0016020)
- S: located in, IDA PMID:33493182; located in, NAS PMID:32225176
- SARS-CoV-2 cleaved Spike protein complex: located in, NAS PMID:32225176
- SARS-CoV-2 Spike - human ACE2 receptor complex: located in, NAS PMID:32225176
- SARS-CoV-2 uncleaved Spike protein complex: located in, IDA PMID:33493182

mitochondrial membrane (cellular component, GO:0031966)
- 9b: is active in, IDA PMID:32728199

nuclear membrane (cellular component, GO:0031965)
- 6: is active in, IDA PMID:32979938

nucleus (cellular component, GO:0005634)
- rep: is active in, IDA PMID:33080218; is active in, IDA PMID:33547084

outer mitochondrial membrane protein complex (cellular component, GO:0098799)
- 9b: part of, IPI PMID:32728199

plasma membrane (cellular component, GO:0005886)
- S: located in, TAS
- M: located in, TAS
- 3a: located in, TAS; located in, IDA PMID:32587976
- SARS-CoV-2 3a complex: located in, IDA PMID:32587976

viral RNA-directed RNA polymerase complex (cellular component, GO:0031381)
- rep: part of, IPI PMID:32783916; part of, IPI PMID:34143953; part of, IPI PMID:32277040

viral capsid (cellular component, GO:0019028)
- N: located in, IPI PMID:32654247
- SARS-CoV-2 nucleocapsid complex: located in, IPI PMID:32654247

viral envelope (cellular component, GO:0019031)
- S: located in, IDA PMID:32694201; located in, NAS PMID:32225176; located in, IDA PMID:32979942
- SARS-CoV-2 cleaved Spike protein complex: located in, NAS PMID:32225176
- SARS-CoV-2 uncleaved Spike protein complex: located in, NAS PMID:32225176
- SARS-CoV-2 post-fusion S2 Spike complex: located in, IDA PMID:32694201

viral nucleocapsid (cellular component, GO:0019013)
- N: located in, ISS

virion membrane (cellular component, GO:0055036)
- S: located in, EXP PMID:32979942; located in, TAS
- M: located in, TAS
- E: located in, TAS
- 7a: located in, TAS
- 3a: located in, TAS

voltage-gated calcium channel complex (cellular component, GO:0005891)
- 3a: part of, IPI PMID:32587976

voltage-gated potassium channel complex (cellular component, GO:0008076)
- 3a: part of, IPI PMID:32587976
